Organism: Mus musculus (genes given as human orthologs)
Source: Harmonizome dataset MPO Gene-Phenotype Associations
Set type: phenotype
Association: gene-phenotype associations from phenotyping studies of knockout mice
Measurement: association by various assays depending on phenotype

Genes (20):
- LAMC1 (laminin subunit gamma 1)
- LHX1 (LIM homeobox 1)
- PAX2 (paired box 2)
- LGR4 (leucine rich repeat containing G protein-coupled receptor 4)
- RDH10 (retinol dehydrogenase 10)
- GREM1 (gremlin 1, DAN family BMP antagonist)
- OSR1 (odd-skipped related transcription factor 1)
- CTNNBIP1 (catenin beta interacting protein 1)
- WT1 (WT1 transcription factor)
- FOXC1 (forkhead box C1)
- SIX1 (SIX homeobox 1)
- FGFRL1 (fibroblast growth factor receptor like 1)
- DLG1 (discs large MAGUK scaffold protein 1)
- BCL2 (BCL2 apoptosis regulator)
- NF1 (neurofibromin 1)
- PLXNB1 (plexin B1)
- WNT4 (Wnt family member 4)
- PBX1 (PBX homeobox 1)
- FRAS1 (Fraser extracellular matrix complex subunit 1)
- GDF11 (growth differentiation factor 11)

Gene list: abnormal metanephros morphology
any structural anomaly of the primordium of the permanent kidney, which develops later than and caudal to the mesonephros, from the mesonephric duct and nephrogenic cord; the metanephros is an endocrine and metabolic organ that filters the blood and excretes the end products of body metabolism in the form of urine (Mammalian Phenotype Ontology, MP_0011364)
Link: http://www.informatics.jax.org/searches/Phat.cgi?id=MP:0011364
